GO term: sialic acid transport
Species: Caenorhabditis elegans
Database: Gene Ontology annotations
Description: The directed movement of sialic acid into, out of or within a cell, or between cells, by means of some agent such as a transporter or pore.
Identifier: GO:0015739
Parent terms: is a carboxylic acid transport
Aspect: biological process
Evidence codes: IEA electronic annotation; ISS sequence or structural similarity

Genes annotated directly (2):
- cima-1 (Major facilitator superfamily (MFS) profile domain-containing protein): involved in, ISS PMID:23870123
- slc-17.1 (Sialin): involved in, IEA
